Organism: Homo sapiens
Source: Enrichr library Virus-Host PPI P-HIPSTer 2020
Set type: human proteins that interact, or are predicted to interact, with a virus or viral protein
Resource: http://phipster.org/

Genes (107):
ITSN1 ABI1 STAT1 STAC3 VAV1 VAV2 NEBL RIMBP3B SH3GL2 OTOR TRIP10 ITK FN1 HCK TARS1 ARHGEF7 RPL21 MACF1 BRCA1 ARHGEF4 PSMD4 DST PLEC HSP90AA1 SPTAN1
SH3GLB1 HSPA5 MIA2 DSP CSK DLG3 NCF1 CASK SORBS2 TJP2 SRC BAIAP2L2 DLG1 SH3RF1 RASA1 PIK3R1 DLG2 SORBS1 FYN ABI3 ABL2 AMPH FYB1 KIR3DS1 HSP90AB1
TNK2 PIK3R2 YES1 BAG3 SH3YL1 PLCG2 TNK1 RAD23B MNMIP1 BCAR1 LYN MPP4 CACNB2 DOCK2 ARHGEF38 PLCG1 ITGA4 NCF4 ABL1 VCAM1 SLA TJP1 BTK RIMBP3 STAC2
VAV3 Q66K37 CSNK2A1 MIA3 CRKL CUL1 RIMBP2 ITGB1 GRB2 LCK MAP3K9 ARHGEF26 SH3BP4 STAT3 MCF2L TP53BP2 NCK2 GRAPL CD2AP LILRB1 MPP7 SH3KBP1 NCK1 CRK ARHGAP32
CUL3 BIN1 TEC CTTN MSN ASAP1 SPATA13

Set: Cercopithecine betaherpesvirus 5 membrane glycoprotein US2 (gene: US2)
